cardiac muscle cell differentiation
Danio rerio, Gene Ontology annotations

The process in which a cardiac muscle precursor cell acquires specialized features of a cardiac muscle cell. Cardiac muscle cells are striated muscle cells that are responsible for heart contraction.

Identifier: GO:0055007
Synonyms: cardiomyocyte differentiation
Parent terms: is a cardiocyte differentiation; is a striated muscle cell differentiation; part of cardiac muscle tissue development
Child terms with annotated genes: atrial cardiac muscle cell differentiation (3); ventricular cardiac muscle cell differentiation (6); cardiac muscle cell development (32); cardiac pacemaker cell differentiation (1)
Aspect: biological process
Evidence codes: IBA biological aspect of ancestor; IGI genetic interaction; IMP mutant phenotype

Genes annotated directly (10):
- hand2 (heart and neural crest derivatives expressed 2): acts upstream of or within, IMP PMID:19607825
- klf1 (KLF transcription factor 1): involved in, IMP (occurs in cardiac muscle cell; part of animal organ regeneration) PMID:33833125
- mef2ca (myocyte enhancer factor 2ca): acts upstream of or within, IGI with ZFIN:ZDB-GENO-121116-9 PMID:22750409; IGI with ZFIN:ZDB-GENO-980202-931, ZFIN:ZDB-MRPHLNO-121031-1 PMID:22750409; IMP PMID:22750409
- mef2cb (myocyte enhancer factor 2cb): acts upstream of or within, IGI with ZFIN:ZDB-GENO-121116-9 PMID:22750409; IGI with ZFIN:ZDB-GENO-980202-931, ZFIN:ZDB-MRPHLNO-121031-1 PMID:22750409
- myocd (myocardin): involved in, IBA
- nkx2-5 (NK2 homeobox 5): acts upstream of or within, IGI with ZFIN:ZDB-MRPHLNO-090826-10, ZFIN:ZDB-MRPHLNO-090916-1 PMID:19158954; IMP PMID:29361575
- pbx2 (pre-B-cell leukemia homeobox 2): acts upstream of or within, IGI with ZFIN:ZDB-MRPHLNO-070529-1, ZFIN:ZDB-MRPHLNO-070529-2, ZFIN:ZDB-MRPHLNO-070529-3, ZFIN:ZDB-MRPHLNO-070529-4 PMID:19607825
- smarcd3b (SWI/SNF related BAF chromatin remodeling complex subunit D3b): acts upstream of or within, IGI with ZFIN:ZDB-MRPHLNO-060328-2, ZFIN:ZDB-MRPHLNO-060522-2, ZFIN:ZDB-MRPHLNO-070409-1 PMID:21715426
- tbx1 (T-box transcription factor 1): acts upstream of or within, IMP PMID:23533583
- tbx5a (T-box transcription factor 5a): acts upstream of or within, IGI with ZFIN:ZDB-MRPHLNO-060328-2, ZFIN:ZDB-MRPHLNO-060522-2, ZFIN:ZDB-MRPHLNO-070409-1 PMID:21715426

Further genes annotated to more specific terms (32):
adprhl1, alpk2, alpk3b, cmlc1, cyp26a1, fgf8a, fhod3a, fhod3b, gjd6, hmcn1, hs3st1l1, icam3, isl1a, myh7, mylk3, mylk5, mylka, myom3, nexn, nr2f1a, nr2f2, nrap, obscna, ogg1, opa1,
rbfox1l, rbfox2, septin15, tcap, tln1, ttn.1, vcp
